Organism: Rattus norvegicus
Source: Gene Ontology annotations
Aspect: biological process
Evidence codes: IDA direct assay; IEA electronic annotation; IEP expression pattern; ISO sequence orthology

Genes annotated directly (17):
- Aacs (acetoacetyl-CoA synthetase): involved in, IEP PMID:19085696
- Akr1c3 (aldo-keto reductase family 1, member C3): involved in, IEP PMID:2994767
- Andpro (androgen regulated protein): involved in, IEP PMID:8892321
- Ar (androgen receptor): involved in, ISO
- Bard1 (BRCA1 associated RING domain 1): involved in, IEP PMID:15240424
- Ccnd2 (cyclin D2): involved in, IEP PMID:23028064
- Elk1 (ETS transcription factor ELK1): involved in, IEP PMID:14766003
- Igf1r (insulin-like growth factor 1 receptor): involved in, IEP PMID:10650946
- Mfn2 (mitofusin 2): involved in, IEP PMID:26062420
- Myc (MYC proto-oncogene, bHLH transcription factor): involved in, IEP PMID:7721656
- Ncf1 (neutrophil cytosolic factor 1): involved in, IEP PMID:25512346
- Npm1 (nucleophosmin 1): involved in, IEP PMID:8287071
- Rnf4 (ring finger protein 4): involved in, IDA PMID:9710597
- Spp1 (secreted phosphoprotein 1): involved in, IEA; ISO
- Srd5a1 (steroid 5 alpha-reductase 1): involved in, IEP PMID:15004407
- Ugt2b1 (UDP glucuronosyltransferase 2 family, polypeptide B1): involved in, IEP PMID:10100302
- Ugt2b15 (UDP glucuronosyltransferase family 2 member B15): involved in, IEP PMID:10100302

GO term: cellular response to testosterone stimulus
Any process that results in a change in state or activity of a cell (in terms of movement, secretion, enzyme production, gene expression, etc.) as a result of a testosterone stimulus.
Identifier: GO:0071394
Parent terms: is a response to testosterone; is a cellular response to lipid; is a cellular response to ketone
